GO term: B cell adhesion
Species: Macaca mulatta
Database: Gene Ontology annotations
Description: The attachment of a B cell to another cell via adhesion molecules.
Identifier: GO:0097323
Parent terms: is a leukocyte cell-cell adhesion
Aspect: biological process
Evidence codes: IEA electronic annotation

Genes annotated directly (1):
- CD209 (CD209 molecule): involved in, IEA
